Organism: Homo sapiens
Source: Enrichr library Rummagene kinases
Set type: gene sets mined from supplementary tables of open-access papers
Resource: https://rummagene.com/

Genes (106):
ABCC1, ACAP3, AHCYL2, AKAP13, ALS2, APC2, BEND3, BIN2, BNIP2, BPGM, BPTF, BRD1, BRPF1, CEP131, CEP95, CERT1, CLIP4, CNNM4, CPSF4, DAG1, DENND4C, DMXL1, DNMBP, DOCK2, EEFSEC,
EIF3A, EMCN, FGFR2, FRMD6, FRYL, FZR1, GAPVD1, GIGYF1, GRIP1, HECTD4, HIVEP3, KIAA1614, KMO, KMT2A, KNL1, LNX1, LRP12, MAGI1, MCC, MDM4, MFF, MLX, MTCL1, MTCL2, NDRG1,
NDRG2, NHSL3, NRG3, PANK2, PCTP, PI4KA, PITPNM2, PLEKHA5, PLK2, PPP1R12C, PRKD2, PSMB10, PVR, REPS1, RIC1, RIMS2, SACK1B, SEMA6A, SH2D4A, SHROOM3, SLAMF1, SLC6A16, SMTN, SMTNL2, SORBS1,
SPEN, SPRY2, SRGAP1, STYX, TCF12, TMEM151B, TRAPPC14, TSPYL2, USP25, USP54, USP8, VPS13C, VPS51, WNK4, ZBTB20, ZBTB6, ZC3H13, ZIC1, ZNF124, ZNF136, ZNF251, ZNF266, ZNF486, ZNF506, ZNF561,
ZNF562, ZNF670, ZNF679, ZNF722, ZNF735, ZNF768

Gene set: PMC9700786-41467 2022 34980 MOESM5 ESM.xlsx-pThr383 CHK2 Kinase Screen-Replicate 2 CHEK2
Study: PMC9700786
